Organism: Homo sapiens
Source: Gene Ontology annotations
Aspect: biological process
Evidence codes: IBA biological aspect of ancestor; IDA direct assay; IEA electronic annotation; IEP expression pattern; IMP mutant phenotype; ISS sequence or structural similarity; TAS traceable author statement

Genes annotated directly (27):
- ARNT (aryl hydrocarbon receptor nuclear translocator): involved in, IDA PMID:8756616
- ATF4 (activating transcription factor 4): involved in, IMP (happens during cellular response to glucose starvation) PMID:22915762
- BRCA1 (BRCA1 DNA repair associated): involved in, IMP (occurs in endothelial cell of umbilical vein; has input VEGFA) PMID:23415688
- BSG (basigin (Ok blood group)): involved in, IMP PMID:15833850; IDA PMID:19837976
- C3 (complement C3): involved in, IDA PMID:16452172
- C3AR1 (complement C3a receptor 1): involved in, IEA
- C5 (complement C5): involved in, IDA PMID:14566334; IDA PMID:16452172
- C5AR1 (complement C5a receptor 1): involved in, IEA
- CCBE1 (collagen and calcium binding EGF domains 1): involved in, IDA (has input UniProtKB:P97953) PMID:24552833
- CXCL17 (C-X-C motif chemokine ligand 17): involved in, IMP PMID:23115081; IBA
- EIF2AK3 (eukaryotic translation initiation factor 2 alpha kinase 3): involved in, IMP (happens during cellular response to glucose starvation) PMID:22915762
- FLT4 (fms related receptor tyrosine kinase 4): involved in, IMP PMID:19779139
- HIF1A (hypoxia inducible factor 1 subunit alpha): involved in, IMP PMID:18658046; IDA PMID:8756616
- HPSE (heparanase): involved in, IDA PMID:16452201
- IL1B (interleukin 1 beta): involved in, IDA PMID:12958148; ISS; IEA
- IL6 (interleukin 6): involved in, IMP (part of cellular response to glucose stimulus; occurs in retinal blood vessel endothelial cell) PMID:28433754
- IL6ST (interleukin 6 cytokine family signal transducer): involved in, TAS PMID:10744750
- MIR132 (microRNA 132): involved in, ISS (part of negative regulation of cellular response to oxidative stress)
- NODAL (nodal growth differentiation factor): acts upstream of, IMP PMID:21116837
- NOX1 (NADPH oxidase 1): involved in, IEP PMID:11805326
- PTGS2 (prostaglandin-endoperoxide synthase 2): involved in, ISS PMID:9630216
- RELA (RELA proto-oncogene, NF-kB subunit): involved in, IMP PMID:25196641
- RORA (RAR related orphan receptor A): involved in, IMP PMID:18658046
- STAT3 (signal transducer and activator of transcription 3): acts upstream of, IMP (has input VEGFA) PMID:25596740
- SULF1 (sulfatase 1): involved in, ISS; IBA; IEA
- SULF2 (sulfatase 2): involved in, ISS; IBA; IEA
- TGFB1 (transforming growth factor beta 1): involved in, TAS (occurs in aortic endothelial cell) PMID:19506300

Genes annotated directly: involved in, ISS; IEA (4):
- ISL1 (ISL LIM homeobox 1)
- IL1A (interleukin 1 alpha)
- CYP1B1 (cytochrome P450 family 1 subfamily B member 1)
- GATA4 (GATA binding protein 4)

GO term: positive regulation of vascular endothelial growth factor production
Any process that increases or activates the frequency, rate, or extent of production of vascular endothelial growth factor.
Identifier: GO:0010575
Parent terms: is a positive regulation of cytokine production; is a regulation of vascular endothelial growth factor production
Regulates: positively regulates vascular endothelial growth factor production
